Disease: Incisional Hernia
Species: Homo sapiens
Database: Rat Genome Database disease ontology annotations
Description: Protrusion of tissue at or near the site of an incision from a previous surgery.
Identifier: DOID:9000766
Synonyms: Incisional Hernias; Postoperative Hernia; Postoperative Hernias
Parent terms: is a enterocele; is a Postoperative Complications
Evidence codes: IAGP association of genotype and phenotype

Genes annotated directly (1):
- EFEMP1 (EGF-like fibulin extracellular matrix protein 1): IAGP from ClinVar PMID:28492532
